Set: MP_ABNORMAL_ERYTHROID_PROGENITOR_CELL_MORPHOLOGY
Species: Mus musculus
Database: MSigDB 2026.2.Mm, Mammalian Phenotype Ontology
Description: any structural anomaly of a progenitor cell committed to the erythroid lineage
Exact source: MP:0008801

Members (98):
- Tfrc (transferrin receptor)
- Nprl2 (NPR2 like, GATOR1 complex subunit)
- Epor (erythropoietin receptor)
- Dck (deoxycytidine kinase)
- Lcn2 (lipocalin 2)
- Gata1 (GATA binding protein 1)
- Kmt2a (lysine (K)-specific methyltransferase 2A)
- Ddrgk1 (DDRGK domain containing 1)
- Oprm1 (opioid receptor, mu 1)
- Lig1 (ligase I, DNA, ATP-dependent)
- Il10 (interleukin 10)
- Nmnat3 (nicotinamide nucleotide adenylyltransferase 3)
- Trp53 (transformation related protein 53)
- Gt(ROSA)26Sor (gene trap ROSA 26, Philippe Soriano)
- Steap3 (STEAP family member 3)
- Tmcc2 (transmembrane and coiled-coil domains 2)
- Kat6a (K(lysine) acetyltransferase 6A)
- Smap1 (small ArfGAP 1)
- Spta1 (spectrin alpha, erythrocytic 1)
- Ncor2 (nuclear receptor co-repressor 2)
- Pknox1 (Pbx/knotted 1 homeobox)
- Lif (leukemia inhibitory factor)
- Myc (Myc proto-oncogene, bHLH transcription factor)
- Chd2 (chromodomain helicase DNA binding protein 2)
- Asxl1 (ASXL transcriptional regulator 1)
- Prkab1 (protein kinase, AMP-activated, beta 1 non-catalytic subunit)
- Ahsp (alpha hemoglobin stabilizing protein)
- Ly6a (lymphocyte antigen 6 family member A)
- Runx1 (runt related transcription factor 1)
- Lyn (Lyn proto-oncogene, Src family tyrosine kinase)
- Cd34 (CD34 antigen)
- Son (Son DNA binding protein)
- Sh2b3 (SH2B adaptor protein 3)
- Osmr (oncostatin M receptor)
- Jam3 (junction adhesion molecule 3)
- Arid4a (AT-rich interaction domain 4A)
- Mir144 (microRNA 144)
- Ank1 (ankyrin 1, erythroid)
- Atp4a (ATPase, H+/K+ exchanging, gastric, alpha polypeptide)
- Rps12 (ribosomal protein S12)
- Zfpm1 (zinc finger protein, multitype 1)
- Cebpa (CCAAT/enhancer binding protein alpha)
- Il13ra2 (interleukin 13 receptor, alpha 2)
- Arhgap21 (Rho GTPase activating protein 21)
- Epo (erythropoietin)
- Slc20a1 (solute carrier family 20, member 1)
- Ufl1 (UFM1 specific ligase 1)
- Gata2 (GATA binding protein 2)
- Ptpn2 (protein tyrosine phosphatase, non-receptor type 2)
- Il6st (interleukin 6 signal transducer)
- Ifng (interferon gamma)
- Jak2 (Janus kinase 2)
- Irf2bp2 (interferon regulatory factor 2 binding protein 2)
- Ncoa6 (nuclear receptor coactivator 6)
- Ikzf1 (IKAROS family zinc finger 1)
- Sac3d1 (SAC3 domain containing 1)
- Ifnb1 (interferon beta 1, fibroblast)
- Mir451a (microRNA 451a)
- Brd1 (bromodomain containing 1)
- Ptpn6 (protein tyrosine phosphatase, non-receptor type 6)
- Dcc (DCC netrin 1 receptor)
- Fzr1 (fizzy and cell division cycle 20 related 1)
- Ercc1 (excision repair cross-complementing rodent repair deficiency, complementation group 1)
- Tet2 (tet methylcytosine dioxygenase 2)
- Dhfr (dihydrofolate reductase)
- Vhl (von Hippel-Lindau tumor suppressor)
- Myb (Myb proto-oncogene, transcription factor)
- Lhx2 (LIM homeobox protein 2)
- Sin3b (transcriptional regulator, SIN3B (yeast))
- Ccne1 (cyclin E1)
- Rnh1 (ribonuclease/angiogenin inhibitor 1)
- Lrfn2 (leucine rich repeat and fibronectin type III domain containing 2)
- Senp1 (SUMO1/sentrin specific peptidase 1)
- Fbxo7 (F-box protein 7)
- Slc4a1 (solute carrier family 4 (anion exchanger), member 1)
- Rcor1 (REST corepressor 1)
- Arid3a (AT-rich interaction domain 3A)
- Klf13 (Kruppel-like transcription factor 13)
- Tal1 (T cell acute lymphocytic leukemia 1)
- Picalm (phosphatidylinositol binding clathrin assembly protein)
- Tmpo (thymopoietin)
- Pklr (pyruvate kinase liver and red blood cell)
- Nckap1l (NCK associated protein 1 like)
- Sp3 (trans-acting transcription factor 3)
- Sp1 (trans-acting transcription factor 1)
- Kit (Kit proto-oncogene receptor tyrosine kinase)
- Med30 (mediator complex subunit 30)
- Il2rb (interleukin 2 receptor, beta chain)
- Xpo7 (exportin 7)
- Dkc1 (dyskeratosis congenita 1, dyskerin)
- Eif2ak2 (eukaryotic translation initiation factor 2-alpha kinase 2)
- Dyrk3 (dual-specificity tyrosine phosphorylation regulated kinase 3)
- Ggct (gamma-glutamyl cyclotransferase)
- Tmod3 (tropomodulin 3)
- Cbfa2t3 (CBFA2/RUNX1 translocation partner 3)
- Tcim (transcriptional and immune response regulator)
- Rapgef2 (Rap guanine nucleotide exchange factor (GEF) 2)
- Nr3c1 (nuclear receptor subfamily 3, group C, member 1)
